Gene set: TNFSF8
Species: Homo sapiens
Database: Harmonizome dataset Pathway Commons Protein-Protein Interactions
Description: tumor necrosis factor (ligand) superfamily, member 8. The protein encoded by this gene is a cytokine that belongs to the tumor necrosis factor (TNF) ligand family. This cytokine is a ligand for TNFRSF8/CD30, which is a cell surface antigen and a marker for Hodgkin lymphoma and related hematologic malignancies. The engagement of this cytokine expressed on B cell surface plays an inhibitory role in modulating Ig class switch. This cytokine was shown to enhance cell proliferation of some lymphoma cell lines, while to induce cell death and reduce cell proliferation of other lymphoma cell lines. The pleiotropic biologic activities of this cytokine on different CD30+ lymphoma cell lines may play a pathophysiologic role in Hodgkin's and some non-Hodgkin's lymphomas. Two transcript variants encoding different isoforms have been found for this gene. [provided by RefSeq, Nov 2011] (NCBI Entrez Gene Database, 944)
Link: http://www.ncbi.nlm.nih.gov/gene/944
Set type: interacting protein
Association: protein-protein associations from low-throughput or high-throughput protein-protein interaction data
Measurement: association by data aggregation

Genes (3):
- ANG (angiogenin)
- TAF1 (TATA-box binding protein associated factor 1)
- TNFRSF8 (TNF receptor superfamily member 8)
